Disease: Cachexia
Species: Homo sapiens
Database: DisGeNET, all sources
UMLS: C0006625
Class: Sign or Symptom

Score 0.3 or more (13):
- IL6 (interleukin 6)
- TNF (tumor necrosis factor)
- TNFRSF1A (TNF receptor superfamily member 1A)
- IGF1 (insulin like growth factor 1)
- GDF15 (growth differentiation factor 15)
- CXCL8 (C-X-C motif chemokine ligand 8)
- ZFP36 (ZFP36 zinc finger CCCH-type)
- PTHLH (parathyroid hormone like hormone)
- GHRL (ghrelin and obestatin prepropeptide)
- CD27 (CD27 molecule)
- CDH6 (cadherin 6)
- MSTN (myostatin)
- PTGS2 (prostaglandin-endoperoxide synthase 2)

Score 0.1 to 0.3 (84):
- IL1B (interleukin 1 beta)
- IL1RN (interleukin 1 receptor antagonist)
- SLC25A4 (solute carrier family 25 member 4)
- ATP2A1 (ATPase sarcoplasmic/endoplasmic reticulum Ca2+ transporting 1)
- ATP2A2 (ATPase sarcoplasmic/endoplasmic reticulum Ca2+ transporting 2)
- BARD1 (BRCA1 associated RING domain 1)
- DDX42 (DEAD-box helicase 42)
- LPIN1 (lipin 1)
- AKT1 (AKT serine/threonine kinase 1)
- CFTR (CF transmembrane conductance regulator)
- POLG (DNA polymerase gamma, catalytic subunit)
- NALCN (sodium leak channel, non-selective)
- ACADM (acyl-CoA dehydrogenase medium chain)
- ATR (ATR checkpoint kinase)
- ADGRB2 (adhesion G protein-coupled receptor B2)
- BMPR1A (bone morphogenetic protein receptor type 1A)
- CALR (calreticulin)
- CENPE (centromere protein E)
- COL1A1 (collagen type I alpha 1 chain)
- COL5A1 (collagen type V alpha 1 chain)
- COL5A2 (collagen type V alpha 2 chain)
- COL6A1 (collagen type VI alpha 1 chain)
- COL6A2 (collagen type VI alpha 2 chain)
- COL6A3 (collagen type VI alpha 3 chain)
- COL12A1 (collagen type XII alpha 1 chain)
- CRP (C-reactive protein)
- TYMP (thymidine phosphorylase)
- ERCC2 (ERCC excision repair 2, TFIIH core complex helicase subunit)
- ERCC3 (ERCC excision repair 3, TFIIH core complex helicase subunit)
- ERCC4 (ERCC excision repair 4, endonuclease catalytic subunit)
- ERCC5 (ERCC excision repair 5, endonuclease)
- EWSR1 (EWS RNA binding protein 1)
- HSPG2 (heparan sulfate proteoglycan 2)
- INSR (insulin receptor)
- JAK2 (Janus kinase 2)
- LIPA (lipase A, lysosomal acid type)
- LMNA (lamin A/C)
- MECP2 (methyl-CpG binding protein 2)
- MPL (MPL proto-oncogene, thrombopoietin receptor)
- MT-CO1 (mitochondrially encoded cytochrome c oxidase I)
- MT-CO2 (mitochondrially encoded cytochrome c oxidase II)
- MT-CO3 (mitochondrially encoded cytochrome c oxidase III)
- MT-ND1 (mitochondrially encoded NADH dehydrogenase 1)
- MT-ND4 (mitochondrially encoded NADH dehydrogenase 4)
- MT-ND5 (mitochondrially encoded NADH dehydrogenase 5)
- MT-ND6 (mitochondrially encoded NADH dehydrogenase 6)
- MT-TF (mitochondrially encoded tRNA phenylalanine)
- MT-TH (mitochondrially encoded tRNA histidine)
- MT-TL1 (mitochondrially encoded tRNA leucine 1 (UUA/G))
- MT-TQ (mitochondrially encoded tRNA glutamine)
- MT-TS1 (mitochondrially encoded tRNA serine 1 (UCN))
- MT-TS2 (mitochondrially encoded tRNA serine 2 (AGU/C))
- MT-TW (mitochondrially encoded tRNA tryptophan)
- TRIM37 (tripartite motif containing 37)
- NBN (nibrin)
- NDP (norrin cystine knot growth factor NDP)
- PCNT (pericentrin)
- PTEN (phosphatase and tensin homolog)
- RBBP8 (RB binding protein 8, endonuclease)
- SCNN1A (sodium channel epithelial 1 subunit alpha)
- SCNN1B (sodium channel epithelial 1 subunit beta)
- SCNN1G (sodium channel epithelial 1 subunit gamma)
- SLC6A8 (solute carrier family 6 member 8)
- TGFB1 (transforming growth factor beta 1)
- WT1 (WT1 transcription factor)
- PLA2G6 (phospholipase A2 group VI)
- CUL4B (cullin 4B)
- CNTNAP1 (contactin associated protein 1)
- SUCLA2 (succinate-CoA ligase ADP-forming subunit beta)
- LPIN2 (lipin 2)
- MAFB (MAF bZIP transcription factor B)
- TRAIP (TRAF interacting protein)
- SLC9A6 (solute carrier family 9 member A6)
- PLK4 (polo like kinase 4)
- CEP152 (centrosomal protein 152)
- RRM2B (ribonucleotide reductase regulatory TP53 inducible subunit M2B)
- FOXP3 (forkhead box P3)
- TET2 (tet methylcytosine dioxygenase 2)
- CPAP (centrosome assembly and centriole elongation protein)
- TRPV4 (transient receptor potential cation channel subfamily V member 4)
- SLC52A2 (solute carrier family 52 member 2)
- ATRIP (ATR interacting protein)
- SLC52A3 (solute carrier family 52 member 3)
- UNC80 (unc-80 subunit of NALCN channel complex)

Score below 0.1, mostly text-mined (176):
LEP, GHSR, ACVR2B, AZGP1, CCL2, DCD, ALB, GH1, LIF, MC4R, REN, GDF11, IL1A, IL10, LIPE, SELP, STAT3, TLR4, FST, FBXO32, PARP1, AGT, CASP3, CNTF, ACE,
EGFR, IL15, KITLG, PPARG, PRKAA1, PRKAA2, PRKAB1, TTR, VEGFA, ADIPOQ, SH3BP4, FGF21, TLR7, PNPLA2, DDX53, MIR155, ACACA, ACTB, ADRB1, AHR, ANPEP, ATIC, BDNF, BNIP3, BRAF,
CASP8, CCK, CD68, CEACAM5, CIDEA, ERCC8, COL11A2, CRH, CSF2, CSH1, CSH2, EGR1, EIF4A1, EIF4A2, EIF4EBP1, ERCC6, PTK2B, FASN, FBN1, FOXO3, MTOR, ACKR1, GCG, HGF, HIF1A,
HLA-G, HES1, HSPA9, HSP90AA1, IFNG, IGFBP6, IGFBP7, IL4, IL6ST, IL9, IL13, INHBA, KRAS, KRT10, LBP, LCN2, LEPR, LPL, MC3R, MDK, MT-TV, MYOG, NARS1, SNU13, GNE,
NOS2, NPY, NUP98, PAK1, PRKN, PAX7, PDE4B, PDE4D, PECAM1, PEG3, SERPINA1, PLIN1, PPARA, PYY, PTH, RPS27A, RYR1, S100A1, SAT1, CCL11, SHOX2, SPP1, SSAV1, STAT5A, TGFA,
TIMP1, TLR3, TP53, TWIST1, UBC, UCP1, VCP, VDR, ZNF185, FGF23, BECN1, TNFSF14, SQSTM1, SOCS3, EIF2AK3, HDAC9, BMS1, LRPPRC, TNFSF13B, NMU, KAT7, SLC39A14, SMUG1, SENP3, RMC1,
ANGPTL4, CLEC1B, TNFRSF12A, SIRT6, TLR9, YIPF1, SLC39A4, ATF7IP, CXCL16, KMT2C, CDC73, MUL1, TSC22D4, SPNS1, TRIM63, DNER, TRIM69, HT, SIRPA, TICAM1, CBLL2, FNDC5, HSPA12A, COPD, ENHO,
GFRAL
